Organism: Homo sapiens
Source: Enrichr library Rummagene kinases
Set type: gene sets mined from supplementary tables of open-access papers
Resource: https://rummagene.com/

Genes (41):
CNTN4, PTTG2, LPXN, REG3A, ADGRL2, UST, SNX16, DAB1, ATP2A2, REG3G, RGS6, UFM1, OTUD7A, LRMDA, PTTG1, FANCL, IFT81, ANO3, HMG20A, CD209, RAB18, LRP1B, PTTG3P, FMO2, CCDC6,
GCNT1, RPS6KA2, ABCA8, OTP, RUNX2, NEBL, CRYBA4, ERVFRD-1, KCNA10, SLC10A2, TMEM106B, MEF2C, MVP, CNN3, TRARG1, SCOC

Set: PMC3573965-1471-2407-12-422-S1.pdf-9-PRKCH PRKCH
Study: PMC3573965
